# feeding behavior (GO:0007631)

Organism: Mus musculus
Source: miEAA, GO Annotations indirect mature

microRNAs (56):
- mmu-miR-129-1-3p
- mmu-miR-124-3p
- mmu-miR-3473c
- mmu-miR-3085-3p
- mmu-miR-3969
- mmu-miR-495-3p
- mmu-miR-24-3p
- mmu-miR-291a-3p
- mmu-miR-301b-3p
- mmu-miR-30e-5p
- mmu-miR-105
- mmu-miR-3110-5p
- mmu-miR-452-5p
- mmu-miR-1a-3p
- mmu-miR-5101
- mmu-miR-466i-3p
- mmu-miR-340-5p
- mmu-miR-136-5p
- mmu-miR-295-3p
- mmu-miR-7b-5p
- mmu-miR-329-3p
- mmu-miR-149-5p
- mmu-miR-292a-5p
- mmu-miR-124-5p
- mmu-miR-5110
- mmu-miR-15a-5p
- mmu-miR-878-5p
- mmu-miR-302a-3p
- mmu-miR-19b-3p
- mmu-miR-3470a
- mmu-miR-181a-5p
- mmu-miR-223-3p
- mmu-miR-34b-5p
- mmu-miR-30a-5p
- mmu-miR-381-3p
- mmu-miR-290a-5p
- mmu-miR-362-3p
- mmu-miR-3064-5p
- mmu-miR-302b-3p
- mmu-miR-324-3p
- mmu-miR-206-3p
- mmu-miR-294-3p
- mmu-miR-5125
- mmu-miR-150-5p
- mmu-miR-343
- mmu-miR-425-5p
- mmu-miR-204-5p
- mmu-miR-574-5p
- mmu-miR-129-2-3p
- mmu-miR-3087-3p
- mmu-miR-466f-3p
- mmu-miR-5127
- mmu-let-7d-5p
- mmu-miR-302d-3p
- mmu-miR-30d-5p
- mmu-miR-125b-5p
